# nor-spermidine metabolic process

Organism: Rattus norvegicus
Source: Gene Ontology annotations
Aspect: biological process
Evidence codes: ISO sequence orthology

The chemical reactions and pathways involving nor-spermidine, a compound related to spermidine, N-(3-aminopropyl)-1,4-diaminobutane.

Genes annotated directly (1):
- Sat2 (spermidine/spermine N1-acetyltransferase family member 2): involved in, ISO

Identifier: GO:0046204
Synonyms: nor-spermidine metabolism
Parent terms: is a polyamine metabolic process
